Organism: Homo sapiens
Source: miEAA, GO Annotations indirect mature

microRNAs (48):
hsa-miR-1264 hsa-miR-128-3p hsa-miR-148b-3p hsa-miR-1538 hsa-miR-181a-5p hsa-miR-183-3p hsa-miR-1908-5p hsa-miR-208a-5p hsa-miR-208b-5p hsa-miR-26a-5p hsa-miR-26b-5p hsa-miR-3121-5p hsa-miR-324-5p hsa-miR-329-3p hsa-miR-362-3p hsa-miR-3622b-5p hsa-miR-3691-5p hsa-miR-376b-5p hsa-miR-376c-5p hsa-miR-377-3p hsa-miR-3941 hsa-miR-4326 hsa-miR-4452 hsa-miR-4493 hsa-miR-4635
hsa-miR-4745-3p hsa-miR-4747-3p hsa-miR-4747-5p hsa-miR-4752 hsa-miR-4789-3p hsa-miR-499a-3p hsa-miR-499b-3p hsa-miR-5196-5p hsa-miR-555 hsa-miR-5701 hsa-miR-603 hsa-miR-6079 hsa-miR-6126 hsa-miR-615-3p hsa-miR-6512-5p hsa-miR-663a hsa-miR-6787-5p hsa-miR-6820-5p hsa-miR-6833-5p hsa-miR-6881-5p hsa-miR-8056 hsa-miR-8485 hsa-miR-96-3p

microRNA set: ventricular cardiac muscle cell development (GO:0055015)
